# astrocyte projection

Organism: Homo sapiens
Source: Harmonizome dataset GO Cellular Component Annotations 2023
Set type: cellular component
Association: gene-cellular component associations from curated gene annotations
Measurement: association by literature curation

A prolongation or process extending from the soma of an astrocyte and wrapping around neurons. (Gene Ontology, GO_0097449)

Genes (8):
AQP4 ATP1B2 GRM2 GRM3 KCNJ10 PINK1 SLC1A2 SLC2A13

Link: http://amigo.geneontology.org/amigo/term/GO:0097449
